# DNA-templated transcription elongation

Organism: Mus musculus
Source: Gene Ontology annotations
Aspect: biological process
Evidence codes: IBA biological aspect of ancestor; IEA electronic annotation; ISO sequence orthology

The extension of an RNA molecule after transcription initiation and promoter clearance at a DNA-dependent RNA polymerase promoter by the addition of ribonucleotides catalyzed by an RNA polymerase.

Genes annotated directly (2):
- Ell3 (elongation factor RNA polymerase II-like 3): involved in, IEA; ISO
- Supt5 (suppressor of Ty 5, DSIF elongation factor subunit): involved in, IEA

Genes annotated directly: involved in, IBA (6):
- Aff1 (AF4/FMR2 family, member 1)
- Aff2 (AF4/FMR2 family, member 2)
- Aff3 (AF4/FMR2 family, member 3)
- Aff4 (AF4/FMR2 family, member 4)
- Polr2b (polymerase (RNA) II (DNA directed) polypeptide B)
- Polr3b (polymerase (RNA) III (DNA directed) polypeptide B)

Further genes annotated to more specific terms (82):
Ppp1r10, Brd3, Ints11, Asf1b, Usp15, Polr1d, Cdc73, Supt4b, Cdk7, Polr2d, Eloa, Tceanc2, Ubtf, Polr1g, Ercc2, Setd2, Polr2e, Polr1e, Leo1, Polr2i, Polr1h, Polr1f, Polr2h, Polr1c, Eaf1,
Polr1b, Polr1a, Cdk9, Elof1, Gtf2f1, Polr2f, Polr2c, Epop, Tcea1, Ints6, Sart3, Usp7, Supt6, Tcea3, Tefm, Ell, Supt4a, Adrm1b, Elob, Ercc6, Polr2g, Ppp2ca, Cul3, Skic8, Elobl,
Ssrp1, Gtf2f2, Pcid2, Rtf1, Eaf2, Adrm1, Tceanc, Polr2m, Polr2k, Elp2, Polr2a, Tcea2, Gtf2h5, Eny2, Armc5, Supt16, Glyr1, Ell2, Brd2, Ctr9, Paf1, Ppp1ca, Hira, Rad54l2, Sox10,
Iws1, Polr2l, Asf1a, Ercc3, Zmynd11, Ppp2r1a, Rbx1

Identifier: GO:0006354
Synonyms: DNA-dependent transcription, elongation; DNA-templated transcription, elongation; transcription elongation, DNA-dependent; transcriptional elongation, DNA-dependent
Parent terms: is a RNA biosynthetic process; part of DNA-templated transcription
Child terms with annotated genes: maintenance of transcriptional fidelity during transcription elongation (1); transcription elongation by RNA polymerase I (18); transcription elongation by RNA polymerase II (71); transcription elongation by mitochondrial RNA polymerase (1)
